Organism: Homo sapiens
Source: Harmonizome dataset GO Biological Process Annotations
Set type: biological process
Association: gene-biological process associations from curated gene annotations
Measurement: association by literature curation

Genes (8):
RBBP4 CHAF1A NASP ASF1A CHAF1B ASF1B IPO4 HAT1

Gene list: dna replication-dependent nucleosome assembly
The formation of nucleosomes on newly replicated DNA, coupled to strand elongation. (Gene Ontology, GO_0006335)
Link: http://amigo.geneontology.org/amigo/term/GO:0006335
